carboxylic acid transmembrane transport
Caenorhabditis elegans, Gene Ontology annotations

The process in which carboxylic acid is transported across a membrane.

Identifier: GO:1905039
Parent terms: is a carboxylic acid transport; is a transmembrane transport
Child terms with annotated genes: uronic acid transmembrane transport (1); UDP-glucuronate transmembrane transport (1); aspartate transmembrane transport (3); tricarboxylic acid transmembrane transport (2); succinate transmembrane transport (5); malate transmembrane transport (2); serine import into mitochondrion (6); pyruvate transmembrane transport (2); fatty acid transmembrane transport (5); oxaloacetate(2-) transmembrane transport (1); L-alpha-amino acid transmembrane transport (39); glycine import across plasma membrane (4)
Aspect: biological process
Evidence codes: IEA electronic annotation

Genes annotated directly (1):
- slc-25A21 (Mitochondrial 2-oxodicarboxylate carrier): involved in, IEA

Further genes annotated to more specific terms (63):
- snf-12 (Sodium-dependent transporter snf-12)
- misc-1 (Mitochondrial 2-oxoglutarate/malate carrier protein)
- snf-10 (Transporter)
- slc-25A29 (Mitochondrial carnitine/acylcarnitine carrier protein CACL)
- mpc-1 (putative mitochondrial pyruvate carrier 1)
- nac-2 (Sodium-dependent high-affinity dicarboxylate transporter 2)
- nac-1 (Sodium-dependent low-affinity dicarboxylate transporter 1)
- aat-6 (Amino acid transporter protein 6)
- glt-7 (Amino acid transporter)
- vglu-2 (Major facilitator superfamily (MFS) profile domain-containing protein)
- sfxn-1.4 (Sideroflexin-2;Sidoreflexin)
- skat-1 (putative amino acid transporter skat-1)
- sfxn-2 (Sidoreflexin)
- slc-25A18.1 (Mitochondrial glutamate carrier 1)
- nac-3 (Sodium-dependent high-affinity dicarboxylate transporter 3)
- aat-8 (Amino acid transporter)
- glt-4 (Amino acid transporter;Putative sodium-dependent excitatory amino acid transporter glt-4)
- slc-36.2 (Amino acid transporter transmembrane domain-containing protein)
- slc-36.5 (Amino acid transporter transmembrane domain-containing protein)
- slc-25A18.2 (SLC (SoLute Carrier) homolog)
- Y51F10.4 (Aa_trans domain-containing protein;Amino acid transporter transmembrane domain-containing protein)
- aat-4 (Amino acid transporter)
- ctns-1 (Cystinosin homolog)
- aat-3 (Large neutral amino acids transporter small subunit 1)
- pmp-5 (ABC transmembrane type-1 domain-containing protein;ABC transporter domain-containing protein)
- slc-36.4 (Amino acid transporter transmembrane domain-containing protein)
- mpc-2 (putative mitochondrial pyruvate carrier 2)
- F23F1.6 (Cationic amino acid transporter C-terminal domain-containing protein)
- slc-17.1 (Sialin)
- mfsd-12 (Major facilitator superfamily domain-containing protein 12)
- glt-1 (Excitatory amino acid transporter)
- pmp-3 (ATP-binding cassette sub-family D member 4)
- sfxn-1.1 (Sideroflexin-1.1)
- sqv-7 (UDP-sugar transporter sqv-7)
- K11H3.3 (Putative tricarboxylate transport protein, mitochondrial)
- slc-36.1 (Amino acid transporter transmembrane domain-containing protein)
- F13H10.3 (Amino acid transporter transmembrane domain-containing protein;Sodium-coupled neutral amino acid transporter 9 homolog)
- pmp-1 (ABC transporter domain-containing protein)
- sfxn-1.3 (Sideroflexin-1;Sidoreflexin)
- pmp-4 (ABC transporter domain-containing protein)
- aat-9 (Amino acid transporter)
- glt-5 (Amino acid transporter)
- aat-7 (Amino Acid Transporter)
- aat-2 (Amino Acid Transporter)
- eat-4 (Major facilitator superfamily (MFS) profile domain-containing protein;putative vesicular glutamate transporter eat-4)
- aat-1 (Large neutral amino acids transporter small subunit 1)
- laat-1 (Lysosomal amino acid transporter 1)
- slc-36.3 (Amino acid transporter transmembrane domain-containing protein)
- sfxn-1.2 (Sidoreflexin)
- T10F2.2 (Mitochondrial ornithine transporter 1)
- atgp-2 (Glycosyl hydrolase family 13 catalytic domain-containing protein)
- snf-6 (Sodium-dependent acetylcholine transporter)
- pmp-2 (Peroxisomal Membrane Protein related)
- slc-25A10 (Mitochondrial dicarboxylate carrier)
- snf-1 (Sodium: Neurotransmitter symporter Family)
- glt-6 (Putative sodium-dependent excitatory amino acid transporter glt-6)
- glt-3 (Putative sodium-dependent excitatory amino acid transporter glt-3)
- K02F3.2 (putative calcium-binding mitochondrial carrier K02F3.2)
- vglu-3 (putative vesicular glutamate transporter vglu-3)
- B0285.6 (putative transporter B0285.6)
- sfxn-1.5 (Sidoreflexin)
- aat-5 (Amino Acid Transporter)
- Y37B11A.3 (Citrate transport protein)
